Organism: Caenorhabditis elegans
Source: Alliance of Genome Resources disease annotations
Evidence codes: IEA electronic annotation

Associated genes (2):
- ocr-4 (Ion transport domain-containing protein): implicated via orthology, IEA based on TRPV4 (Hsa)
- osm-9 (Ion transport domain-containing protein): implicated via orthology, IEA based on TRPV4 (Hsa)

Disease: spondyloepiphyseal dysplasia Maroteaux type
An osteochondrodysplasia characterized by dysplastic epiphyses, short stature appearing in infancy, short neck, short and stubby hands and feet, platyspondyly, severe brachydactyly, and pelvic abnormalities that has material basis in heterozygous mutation in the TRPV4 gene on chromosome 12q24.11.
Identifier: DOID:0111553
Synonyms: pseudo-Morquio syndrome, type 2; SEDM; SED, Maroteaux type; spondyloepiphyseal dysplasia of Maroteaux
Parent terms: is a autosomal dominant disease; is a spondyloepiphyseal dysplasia
